Organism: Mus musculus
Source: miEAA, miRWalk GO mature

microRNAs (17):
mmu-miR-106b-5p, mmu-miR-146a-5p, mmu-miR-15a-5p, mmu-miR-16-5p, mmu-miR-17-5p, mmu-miR-181a-1-3p, mmu-miR-181a-5p, mmu-miR-195a-5p, mmu-miR-20a-5p, mmu-miR-210-3p, mmu-miR-30e-5p, mmu-miR-340-5p, mmu-miR-34a-5p, mmu-miR-34c-5p, mmu-miR-449a-5p, mmu-miR-497a-5p, mmu-miR-503-5p

microRNA set: GO0003014 renal system process
